Organism: Gallus gallus
Source: Gene Ontology annotations
Aspect: molecular function
Evidence codes: IBA biological aspect of ancestor; IEA electronic annotation

Genes annotated directly (2):
- BMP2K (BMP2 inducible kinase): enables, IBA
- OTOF (otoferlin): enables, IBA

Genes annotated directly: enables, IEA (7):
AAK1, HIP1, LDLRAP1, LMBRD1, LOC101748987, SIDT2, TBC1D5

GO term: AP-2 adaptor complex binding
Binding to an AP-2 adaptor complex. The AP-2 adaptor complex is a heterotetrameric AP-type membrane coat adaptor complex that consists of alpha, beta2, mu2 and sigma2 subunits and links clathrin to the membrane surface of a vesicle. In at least humans, the AP-2 complex can be heterogeneric due to the existence of multiple subunit isoforms encoded by different alpha genes (alphaA and alphaC).
Identifier: GO:0035612
Parent terms: is a protein-containing complex binding
